GO term: chondrocyte development involved in endochondral bone morphogenesis
Species: Mus musculus
Database: Gene Ontology annotations
Description: The progression of a chondrocyte over time from after its commitment to its mature state where the chondrocyte will contribute to the shaping of an endochondral bone.
Identifier: GO:0003433
Parent terms: is a chondrocyte development; part of chondrocyte differentiation involved in endochondral bone morphogenesis
Child terms with annotated genes: growth plate cartilage chondrocyte development (8)
Aspect: biological process
Evidence codes: IMP mutant phenotype

Genes annotated directly (2):
- Serpinh1 (serine (or cysteine) peptidase inhibitor, clade H, member 1): acts upstream of or within, IMP (occurs in skeleton; results in development of chondrocyte) PMID:22492985
- Smpd3 (sphingomyelin phosphodiesterase 3, neutral): acts upstream of or within, IMP PMID:21788370

Further genes annotated to more specific terms (8):
- Cst5 (cystatin D)
- Ext1 (exostosin glycosyltransferase 1)
- Ctdspl2 (CTD small phosphatase like 2)
- Poc1a (POC1 centriolar protein A)
- Rarg (retinoic acid receptor, gamma)
- Col27a1 (collagen, type XXVII, alpha 1)
- Tgfbr2 (transforming growth factor, beta receptor II)
- Sox9 (SRY (sex determining region Y)-box 9)
